DGIdb Drug Targets 2026
Organism: Homo sapiens
Source: Harmonizome
Sets of proteins targeted by drugs by data aggregation

AC-RYYRWK-NH2: OPRL1
COMPOUND 3 [PMID: 26191365]: PAK2, PAK1
6-BROMOINDIRUBIN-3'-OXIME: CDK5, CDK1
T0070907: PPARG
IPRONIAZID PHOSPHATE: EHMT2
GASTRIN-34: CCKBR
COMPOUND 4G [PMID: 21316219]: ITK
FAMOXADONE: UQCR10
  A racemate composed of equimolar amounts of (R)- and (S)-famoxadone. A fungicide, it is highly against spore germination and mycelial growth of sensitive fungi, and is used in agriculture for the control of various fungal diseases. (Chemical Entities of Biological Interest Ontology, CHEBI_59340)
BX-430: P2RX4
IODO-WILLARDIINE: GRIK1, EHMT2
COMPOUND 48/80: MRGPRX2
GTI-2501: RRM1
CHIPS-(28-149): C5AR2
BIPHENYL: RXRA, NFE2L2
GSK-3174998: TNFRSF4
[125I]INSL5 (HUMAN): RXFP4
1,6-HEXAMETHYLENE DIISOCYANATE: TRPA1
COMPOUND 22 [PMID: 21823616]: ILK
OMPT: LPAR3
CETUXIMAB SAROTALOCAN: EGFR
JNK INHIBITOR V: MAPK10
S-METHYL-D-THIOCITRULLINE: THPO
A-366: EHMT1, EHMT2
ALPHA-ADRENERGIC AGONIST: FST, PTH, PRL, MAPK14
PHENYL AMINOSALICYLATE: CYP3A4
ELETRIPTAN HYDROBROMIDE: HTR1F, HTR1D, HTR1B
P32 [PMID: 27108698]: C5AR2
GNRH PHARMACCINE: GNRH1
MRK-003: FBXW7
TROVAFLOXACIN MESYLATE: CCL18, PPARD, NFE2L2
